Organism: Danio rerio
Source: Gene Ontology annotations
Aspect: biological process
Evidence codes: IEA electronic annotation; IMP mutant phenotype; ISS sequence or structural similarity

Genes annotated directly (3):
- usp4 (ubiquitin specific peptidase 4): acts upstream of or within, IMP (has input smad4a) PMID:28468752 | involved in, IEA
- bap1 (BRCA1 associated deubiquitinase 1): involved in, ISS
- otud6b (OTU deubiquitinase 6B): involved in, ISS

Genes annotated directly: involved in, IEA (50):
- usp25 (ubiquitin specific peptidase 25)
- usp5 (ubiquitin specific peptidase 5 (isopeptidase T))
- usp31 (ubiquitin specific peptidase 31)
- usp49 (ubiquitin specific peptidase 49)
- usp37 (ubiquitin specific peptidase 37)
- usp22 (ubiquitin specific peptidase 22)
- usp53a (ubiquitin specific peptidase 53a)
- usp38 (ubiquitin specific peptidase 38)
- usp3 (ubiquitin specific peptidase 3)
- usp11 (ubiquitin specific peptidase 11)
- cyld3 (cylindromatosis (turban tumor syndrome) 3)
- usp47 (ubiquitin specific peptidase 47)
- cyld2 (cylindromatosis (turban tumor syndrome) 2)
- usp12b (ubiquitin specific peptidase 12b)
- usp10 (ubiquitin specific peptidase 10)
- usp43b (ubiquitin specific peptidase 43b)
- usp13 (ubiquitin specific peptidase 13)
- otud7b (OTU deubiquitinase 7B)
- usp48 (ubiquitin specific peptidase 48)
- usp21 (ubiquitin specific peptidase 21)
- usp43a (ubiquitin specific peptidase 43a)
- usp24 (ubiquitin specific peptidase 24)
- stambpl1 (STAM binding protein-like 1)
- usp45 (ubiquitin specific peptidase 45)
- usp53b (ubiquitin specific peptidase 53b)
- usp54a (ubiquitin specific peptidase 54a)
- usp19 (ubiquitin specific peptidase 19)
- usp18 (ubiquitin specific peptidase 18)
- otud7a (OTU deubiquitinase 7A)
- usp15 (ubiquitin specific peptidase 15)
- usp7 (ubiquitin specific peptidase 7 (herpes virus-associated))
- usp2b (ubiquitin specific peptidase 2b)
- usp9 (ubiquitin specific peptidase 9)
- usp16 (ubiquitin specific peptidase 16)
- otub1b (OTU deubiquitinase, ubiquitin aldehyde binding 1b)
- usp8 (ubiquitin specific peptidase 8)
- usp42 (ubiquitin specific peptidase 42)
- cyldl (cylindromatosis (turban tumor syndrome), like)
- usp40 (ubiquitin specific peptidase 40)
- usp2a (ubiquitin specific peptidase 2a)
- usp32 (ubiquitin specific peptidase 32)
- usp34 (ubiquitin specific peptidase 34)
- usp28 (ubiquitin specific peptidase 28)
- cyld (CYLD lysine 63 deubiquitinase)
- atxn3 (ataxin 3)
- josd2 (Josephin domain containing 2)
- stambpb (STAM binding protein b)
- usp54b (ubiquitin specific peptidase 54b)
- stambpa (STAM binding protein a)
- usp36 (ubiquitin specific peptidase 36)

Genes annotated directly: involved in, IEA; ISS (6):
- usp20 (ubiquitin specific peptidase 20)
- usp12a (ubiquitin specific peptidase 12a)
- usp33 (ubiquitin specific peptidase 33)
- usp44 (ubiquitin specific peptidase 44)
- usp30 (ubiquitin specific peptidase 30)
- usp46 (ubiquitin specific peptidase 46)

Further genes annotated to more specific terms (10):
brcc3, mindy3, mindy4, mindy4b, otud4, otud5a, spata2, tnfaip3, yod1, zranb1b

GO term: protein deubiquitination
The removal of one or more ubiquitin groups from a protein.
Identifier: GO:0016579
Synonyms: deubiquitination; protein deubiquitinylation; protein deubiquitylation
Parent terms: is a protein modification by small protein removal
Child terms with annotated genes: protein K29-linked deubiquitination (2); protein K11-linked deubiquitination (3); protein K6-linked deubiquitination (1); protein K63-linked deubiquitination (14); protein K48-linked deubiquitination (9); protein deubiquitination involved in ubiquitin-dependent protein catabolic process (4); protein linear deubiquitination (2); protein K27-linked deubiquitination (1); protein K33-linked deubiquitination (2)
